detection of mechanical stimulus involved in sensory perception of sound
Homo sapiens, Harmonizome dataset GO Biological Process Annotations

The series of events involved in the perception of sound vibration in which the vibration is received and converted into a molecular signal. (Gene Ontology, GO_0050910)

Link: http://amigo.geneontology.org/amigo/term/GO:0050910
Set type: biological process
Association: gene-biological process associations from curated gene annotations
Measurement: association by literature curation

Genes (14):
- TMC2 (transmembrane channel like 2)
- ATP2B2 (ATPase plasma membrane Ca2+ transporting 2)
- ADGRV1 (adhesion G protein-coupled receptor V1)
- HPN (hepsin)
- STRC (stereocilin)
- COL11A1 (collagen type XI alpha 1 chain)
- TMC1 (transmembrane channel like 1)
- LHFPL5 (LHFPL tetraspan subfamily member 5)
- CHRNA9 (cholinergic receptor nicotinic alpha 9 subunit)
- SLC12A2 (solute carrier family 12 member 2)
- KIT (KIT proto-oncogene, receptor tyrosine kinase)
- SOX2 (SRY-box transcription factor 2)
- CHRNA10 (cholinergic receptor nicotinic alpha 10 subunit)
- MKKS (MKKS centrosomal shuttling protein)
